Phenotype: normal RNA level oscillation during mitotic cell cycle
Species: Schizosaccharomyces pombe
Database: PomBase single-locus phenotype annotations
Description: A gene expression phenotype in which RNA levels vary over the course of the mitotic cell cycle normally (i.e. levels are indistinguishable from wild type at any assayed point). Total RNA or a specific RNA, such as the mRNA transcribed from a gene of interest, may be affected.
Identifier: FYPO:0004235
Synonyms: normal periodic expression of RNA during mitotic cell cycle; normal RNA level fluctuation during mitotic cell cycle; normal transcript level oscillation during mitotic cell cycle
Parent terms: is a normal phenotype; is a gene expression regulation phenotype during vegetative growth

Genes whose perturbation gives this phenotype (10):
- res1 (MBF transcription factor complex subunit Res1): sct1-1 (unknown, Not assayed or wild type, transcript expression level) PMID:9303312
- cdc2 (cyclin-dependent protein kinase Cdk1/Cdc2): cdc2-33 (amino_acid_mutation, Not assayed or wild type, transcript expression level) PMID:9303312
- reb1 (RNA polymerase I transcription termination factor/ RNA polymerase II transcription factor Reb1): reb1delta (deletion, quantitative PCR) PMID:21118960
- mbx1 (DNA-binding transcription factor, MADS-box Mbx1): mbx1delta (deletion, transcript expression level) PMID:15509866
- fkh2 (DNA-binding forkhead transcription factor Fkh2): fkh2-T314E (amino_acid_mutation, Not assayed or wild type, transcript expression level) PMID:18059475; fkh2-S462E (amino_acid_mutation, Not assayed or wild type, transcript expression level) PMID:18059475
- cdc13 (G2/M B-type cyclin Cdc13): cdc13-9 (unknown, Not assayed or wild type, transcript expression level) PMID:9303312
- res2 (MBF transcription factor complex subunit Res2): res2+ (wild_type, Overexpression, transcript expression level) PMID:9303312
- fhl1 (DNA-binding forkhead transcription factor for ribosomal proteins Fhl1): fhl1delta (deletion, microscopy) PMID:15509866
- rep2 (transcriptional activator MBF subunit Rep2): rep2delta (deletion, transcript expression level) PMID:9303312
- cdc10 (DNA-binding transcription factor, MBF transcription factor complex subunit Cdc10): cdc10+ (wild_type, Overexpression, transcript expression level) PMID:9303312
